Compound: BUTAMBEN
Species: Homo sapiens
Database: Probes & Drugs

Targets (46):
- AMPC: biochemical pActivity 4.1
- CACNA1A (calcium voltage-gated channel subunit alpha1 A): inhibitor
- CACNA1B (calcium voltage-gated channel subunit alpha1 B): inhibitor
- CACNA1C (calcium voltage-gated channel subunit alpha1 C): inhibitor
- CACNA1D (calcium voltage-gated channel subunit alpha1 D): inhibitor
- CACNA1E (calcium voltage-gated channel subunit alpha1 E): inhibitor
- CACNA1F (calcium voltage-gated channel subunit alpha1 F): inhibitor
- CACNA1G (calcium voltage-gated channel subunit alpha1 G): inhibitor
- CACNA1H (calcium voltage-gated channel subunit alpha1 H): inhibitor
- CACNA1I (calcium voltage-gated channel subunit alpha1 I): inhibitor
- CACNA1S (calcium voltage-gated channel subunit alpha1 S): inhibitor
- CACNA2D1 (calcium voltage-gated channel auxiliary subunit alpha2delta 1): inhibitor
- CACNA2D2 (calcium voltage-gated channel auxiliary subunit alpha2delta 2): inhibitor
- CACNA2D3 (calcium voltage-gated channel auxiliary subunit alpha2delta 3): inhibitor
- CACNA2D4 (calcium voltage-gated channel auxiliary subunit alpha2delta 4): inhibitor
- CACNB1 (calcium voltage-gated channel auxiliary subunit beta 1): inhibitor
- CACNB2 (calcium voltage-gated channel auxiliary subunit beta 2): inhibitor
- CACNB3 (calcium voltage-gated channel auxiliary subunit beta 3): inhibitor
- CACNB4 (calcium voltage-gated channel auxiliary subunit beta 4): inhibitor
- CACNG1 (calcium voltage-gated channel auxiliary subunit gamma 1): inhibitor
- CACNG2 (calcium voltage-gated channel auxiliary subunit gamma 2): inhibitor
- CACNG3 (calcium voltage-gated channel auxiliary subunit gamma 3): inhibitor
- CACNG4 (calcium voltage-gated channel auxiliary subunit gamma 4): inhibitor
- CACNG5 (calcium voltage-gated channel auxiliary subunit gamma 5): inhibitor
- CACNG6 (calcium voltage-gated channel auxiliary subunit gamma 6): inhibitor
- CACNG7 (calcium voltage-gated channel auxiliary subunit gamma 7): inhibitor
- CACNG8 (calcium voltage-gated channel auxiliary subunit gamma 8): inhibitor
- CYP1A2 (cytochrome P450 family 1 subfamily A member 2): biochemical pActivity 6.5
- CYP2C19 (cytochrome P450 family 2 subfamily C member 19): biochemical pActivity 5.0
- CYP2C9 (cytochrome P450 family 2 subfamily C member 9): biochemical pActivity 4.9
- CYP3A4 (cytochrome P450 family 3 subfamily A member 4): biochemical pActivity 5.0
- FTL (ferritin light chain): biochemical pActivity 4.6
- KCNJ1 (potassium inwardly rectifying channel subfamily J member 1): antagonist
- KCNJ10 (potassium inwardly rectifying channel subfamily J member 10): antagonist
- KCNJ11 (potassium inwardly rectifying channel subfamily J member 11): antagonist
- KCNJ12 (potassium inwardly rectifying channel subfamily J member 12): antagonist
- KCNJ14 (potassium inwardly rectifying channel subfamily J member 14): antagonist
- KCNJ15 (potassium inwardly rectifying channel subfamily J member 15): antagonist
- KCNJ8 (potassium inwardly rectifying channel subfamily J member 8): antagonist
- LMNA (lamin A/C): biochemical pActivity 5.15
- PDE4D (phosphodiesterase 4D): biochemical pActivity 4.58
- PTGS1 (prostaglandin-endoperoxide synthase 1): biochemical pActivity 6.22
- RORC (RAR related orphan receptor C): biochemical pActivity 4.95
- TRPA1 (transient receptor potential cation channel subfamily A member 1): inhibitor; drug target
- TRPV4 (transient receptor potential cation channel subfamily V member 4): inhibitor; drug target
- TSHR (thyroid stimulating hormone receptor): biochemical pActivity 4.4
